Transcription factor: ZSCAN26 (zinc finger and SCAN domain containing 26)
Species: Homo sapiens
Database: ChEA3 tissue library, ovary
Content: genes co-expressed with the factor in samples of this tissue

Co-expressed genes (300):
NENFP1, USP30, EIF4A2P1, RP11-66N5.2, PRPF38AP2, RP11-618I10.2, HMGB1P1, RP11-286B5.1, MARK2P13, TCEA1P4, RP11-360K13.2, HMGB3P4, RP11-728L1.1, RP11-589F4.2, TBCAP1, RP3-476K8.4, DYDC2, FNTAP1, TMIGD2, CRYZP2, MS4A6E, CCL17, NFYAP1, RP11-621H8.2, RP11-629O19.1,
AC002075.3, NRBF2P4, RP11-795F19.5, RP11-1134I14.2, RP11-254B13.4, IQCF2, TEX13A, RP3-407E4.4, CTD-2228K2.1, CTD-3107M8.1, SLC47A1P1, MED28P7, AC016561.1, RP3-509I19.1, MRRFP1, TRIM31, HNRNPUP1, AC092641.2, ESRRAP1, MTND4P14, OSTCP5, RP11-82O19.2, RP11-583F2.1, RP11-792A8.1, RP11-337A23.5,
RP11-219A15.1, EEF1DP7, ZNF230, OR7E163P, LIAS, HTR7P1, C2orf42, HNRNPA1P17, ZNF878, KRTAP5-1, DRC1, SLC17A8, RP11-536P16.5, RP11-214K3.5, RP11-47F1.1, IQSEC2, STX6, AC016549.1, ENPP7P8, HEPACAM2, AC006033.22, RXRB, OSTCP6, TMEM234, MRPL50,
KRTAP5-11, PGM3, AC005102.1, HRC, ERLN, PEX5, RP11-401E9.3, CFAP96, ZNF329, SDE2, VPS45, DERL2, CH17-39B16.5, MTCO3P21, HNRNPKP5, BTD, PRIM1, RPS7P7, VWC2, ZSCAN21, FARP2, AC068522.4, GTF2IP8, RP11-123K3.4, ELOA,
CEP95, RP3-406A7.5, ZNF880, RAB40AL, RP5-1028K7.3, SNRNP27, PRLHR, ALDH3A1, GAPDHP32, CALM2P3, CFAP263, GPR78, ZFP69, PLEKHA8P1, LUZP2, ACOT1, MAP7, ACAD8, KRT17P4, ABHD16A, ZNF350, OR5P2, ODAPH, CTD-2666L21.1, TBC1D3JP,
ATP8A2P3, ZNF322, MED23, ZNF2, TMEM144, UBE2Q2P2, ATG5, ABITRAM, TM9SF4, RP11-510I21.1, HMGN4, ACTR10, RP11-562I5.1, TMEM216, TMEM43, THAP1, MYNN, OR51V1, ATOH1, C5orf15, ZKSCAN8, DPY19L1P1, PRSS55, TRIM60P19, ZNF101P2,
RP11-723O4.6, PPP2R5C, AL590762.6, GORAB, PFN1P8, SOCS6, RP11-351I21.6, MAP3K7, MAGEC1, RP11-266L9.6, RRAGB, EEF1A1P33, PRKAR1AP1, MTERF1, TRPM4, ZNF204P, SOX30, LRP8, UNC45A, HMGB1P10, CGGBP1, PLCD4, ZNF184, RP11-366M4.11, SRPK1,
TTC5, ASF1A, IAPP, IGHV3-35, SCFD1, ZNF543, HMG20A, API5, RP11-317B17.4, CABYR, AP3B2, POGLUT2P1, RP11-358L22.2, PARS2, OXSM, OIP5, WDR27, SF3B1, SPIN1, ALX1, WDR48, RP11-266L9.3, FHIP1A, VPS35, GINM1,
AC007679.4, DUSP19, TRIM68, KCNIP2, THYN1, ZNF410, BLOC1S5, SLC25A17, ACTN4P1, CIBAR1, TMEM9, ZNF487, PRKCQ, ZNF33B, ZNF816, ORC3, CLK2P1, RP11-690G19.4, COQ10A, SRSF3, DDX18P5, EXOC8, RP11-88E18.1, SLC71A1, ZNF649,
CEP20, C6orf62, BTBD8, SUV39H2, CNPY3, ACRV1, C3orf38, SRBD1, PLRG1, RP11-74K11.1, TSN, BAG5, ASNSD1, MORC3, KRT8P43, SENP8, XRN2, AP5M1, MRPS10, FASTKD2, RBBP9, NUP43, SCP2, RSPRY1, UQCC2,
ANKRD40, VCPKMT, TTC4, ZKSCAN5, SMARCE1, PGDP1, ZSCAN12, SLC35A1, STXBP3, LAMTOR3, RPL3P6, USP8P1, RWDD3, KCTD6, XRCC5, ARFIP1, ZNF879, CEP57, ZNF169, CD200R1L, ZNF468, ZFX, CDRT15P5, TMPRSS11BNL, SEC22B,
STT3A, TBC1D15, PEX3, RPL7P14, VN1R85P, GALNT7, RSL1D1, POM121L8P, CPLX3, CDC42, RP11-598D12.1, GNGT1, ZNF22, ZNF391, SCN3A, SRGAP2B, ATPSCKMT, PSMD10, TTPAL, PIGC, NUDT3, SEPTIN2, ZNF700, ABHD4, IFT52
